Phenylalanine iModulon
Bradyrhizobium diazoefficiens USDA 110, iModulonDB, dataset modulome

Regulator: Phenylalanine
Function: Aromatic acid catabolism
Category: Carbon
Method: independent component analysis of an RNA expression compendium
Expression variance explained: 3.58%

Member genes:
- bll4766
- blr3278
- blr3279
- blr1080
- blr0336
- blr1814
- bll0344
- blr0337
- bll0343
- bsl0345
- blr2893
- bsl3134
- blr2896
- bll0330
- blr2897
- blr0335
- bll0148
- blr3166
- bll0331
- blr6739
- blr7488
- bll4784
- blr3167
- bll0333
- bll0332
